Compound: PROFENOFOS
Species: Homo sapiens
Database: DSigDB
Evidence: PubChem bioassay activity

Targets (3):
- AR (androgen receptor)
- ESR1 (estrogen receptor 1): Potency 21.1887 uM
- AHR (aryl hydrocarbon receptor): AhR Potency (uM) 4.19061 uM
